Transcription factor: ZNF573 (zinc finger protein 573)
Species: Homo sapiens
Database: ChEA3 tissue library, skin
Content: genes co-expressed with the factor in samples of this tissue

Co-expressed genes (300):
OR52H1, COX5BP2, DEFB109A, RGS9, PCNPP4, KARS1P2, HSD17B2, FXNP2, RP11-643N23.2, AC097463.1, POM121L10P, GRIK4, DNM1P48, RNF138P1, PDE6G, HSPA8P14, UBQLNL, RP11-2C24.5, CCNB2P1, ZNF766, RP11-368N21.1, OR7D2, PTCD2P1, SIGLEC10, CNTLN,
KB-1980E6.2, HMGN2P28, RP5-859M6.1, RP5-891H21.5, RP11-430C7.2, AC012065.5, RPL19P14, CTD-2535L24.2, RP11-335G20.7, CTC-543D15.1, USHBP1, ASB9P1, IAPP, RNFT2, SLC36A2, TMEM17, LRCOL1, MOGAT3, ZNF549, CCL16, RP11-18B3.3, RP11-111M22.2, DDX25, NANOGNB, AC068491.3,
AC024937.2, IDO2, RP11-90H3.1, FER1L5, SULT1C2, ZNF99, PBOV1, SLC35E2A, RSKR, UBE2L2, IFT88, ACSL6, NME6, AL354828.1, ZNF396, ZIM3, C8orf44, SEC14L1P1, RP11-229P13.2, RPL5P15, MOBP, MAP3K15, PDE4C, CCDC54, RP11-507M3.1,
SLC13A5, PKD2L2, SNRPGP5, PLEKHD1, GP2, CDH7, RP11-646I19.1, MARCKSL1P2, TTC16, PTCHD4, GPR83, HCAR1, VENTX, F2RL3, CCDC27, LRRC74B, TMEM191C, RP11-809N15.3, RP11-322A17.1, OPRM1, EXD1, ATF4P3, TAT, RP11-108F13.2, KLHL10,
POLN, HMGB1P39, OLA1P1, IMPG2, AP000647.3, ZNF774, CCNB3P1, CFAP74, SDCBPP3, AKNAD1, MYH7B, RP11-15G8.1, LILRA2, NLRP12, CFL1P7, NPAP1, MS4A10, HBS1L, CTCFL, TMEM130, LLPH, ZBTB8A, BCL2L14, MYNN, TSEN15P2,
RP11-586D19.1, ZNF284, CNR2, RP11-345P4.6, DPH6, YY1P1, ABHD1, OTUD6A, ZNF383, FFAR2, TRIM73, ABCC13, RAC1P7, RPL21P135, CYP3A43, ZCWPW2, ACOXL, SPIB, ZNF713, ZNF554, RP11-58E21.1, CTB-167G5.6, DRAXIN, ZNF321P, DNAJC5B,
LAMTOR3P1, CDH12, SLC3A1, ARID5B, SPIRE2, ZNF461, RP11-111F16.2, PDE11A, ZNF397, A1BG, PTGES3L, BROX, ACVR2A, RP11-347C12.3, DHODH, STMND1, IYD, ANGPT4, TMEM266, OPRD1, TRAPPC2, RP11-44M6.3, ANKRD10, RP11-396M11.1, CTB-134H23.3,
UPB1, RP5-1000K24.2, MTCO1P25, ATRX, LRRC2, RP11-553P9.1, ENAM, NUBPL, ZNF610, MSANTD1, XKR4, HRG, DUSP11, PRORSD1P, GTF2IP7, CH17-472G23.2, CYP1A2, SENP5, RP11-152F13.10, TMSB4XP4, RPL18AP7, RP1-34L19.1, NUDT6, RPS6P20, RPL5P7,
CRTAM, YWHAQP5, DNAJC27, GPR21, RPS12P31, HAMP, KCTD19, RP11-74M13.4, FRRS1L, MRPS17P1, NUGGC, CASP16P, RP11-490K7.1, C1orf167, AC074141.3, NAP1L6P, SUGT1, TPTE2P2, PTCHD1, CROCCP3, BNIP3P28, ATP1B4, TMPRSS11BNL, RP11-16F15.2, FCAR,
SVOP, RPL30P2, ZNF85, ZBTB8B, MILR1, SLC26A4, HMGN2P20, AC133644.3, RPE, EEF1B2P4, RAP1BP3, WDR17, SCN11A, GFRAL, HNF4G, ANXA2P3, BCL2L15, NPM1P8, CFAP221, SLC24A2, CNDP1, ZNF568, IPO5P1, ADGRD2, FLJ42102,
DYNC2LI1, SLC29A4, PPP3CA, AL365181.1, TAPBP, IL10, AHI1, TASL, YWHAZP3, ZNF891, RPLP0P2, PLCE1, CAMK2D, AC084219.2, SMIM30, NUCLEOLINP1, RP11-270M14.1, RP11-208P4.1, BRS3, RPL7AP15, AC005176.2, PPP1R27, TIMM23B, HSFY3P, WDR93,
SLC68A2P, NR1I3, BEND2, LRRD1, SLC16A4, RP4-800G7.2, C20orf144, CFAP97D1, C8orf34, NRIP2, PSPN, ZC3H12B, ARL11, GOLGA6L3P, S1PR2, AC063976.7, CTD-2228K2.2, TAS2R4, CD300LG, PCGF6, AP3B2, RP4-701O16.5, C2orf68, AICDA, RP11-153I24.5
